# Learning Disabilities

Organism: Homo sapiens
Source: Enrichr library DisGeNET
Set type: genes associated with a disease
Resource: https://www.disgenet.org

Genes (70):
- SLC17A7 (solute carrier family 17 member 7)
- PDE1B (phosphodiesterase 1B)
- DCDC2 (doublecortin domain containing 2)
- CACNA1G (calcium voltage-gated channel subunit alpha1 G)
- AFF2 (ALF transcription elongation factor 2)
- IL1B (interleukin 1 beta)
- IL1RN (interleukin 1 receptor antagonist)
- ARSD (arylsulfatase D)
- FSIP1 (fibrous sheath interacting protein 1)
- KL (klotho)
- ACHE (acetylcholinesterase (Yt blood group))
- NSF (N-ethylmaleimide sensitive factor, vesicle fusing ATPase)
- COL1A1 (collagen type I alpha 1 chain)
- TSC2 (TSC complex subunit 2)
- PNOC (prepronociceptin)
- SLC16A2 (solute carrier family 16 member 2)
- RNF135 (ring finger protein 135)
- NHS (NHS actin remodeling regulator)
- PSEN1 (presenilin 1)
- NF1 (neurofibromin 1)
- TSC1 (TSC complex subunit 1)
- TH (tyrosine hydroxylase)
- APP (amyloid beta precursor protein)
- SLC17A6 (solute carrier family 17 member 6)
- CTNND2 (catenin delta 2)
- PRKN (parkin RBR E3 ubiquitin protein ligase)
- SIGMAR1 (sigma receptor chaperone 1)
- PURA (purine rich element binding protein A)
- CAMKMT (calmodulin-lysine N-methyltransferase)
- LAMC2 (laminin subunit gamma 2)
- VEGFA (vascular endothelial growth factor A)
- ADRA2A (adrenoceptor alpha 2A)
- TWIST1 (twist family bHLH transcription factor 1)
- PICALM (phosphatidylinositol binding clathrin assembly protein)
- MAPT (microtubule associated protein tau)
- HTR1A (5-hydroxytryptamine receptor 1A)
- CDH8 (cadherin 8)
- GPM6A (glycoprotein M6A)
- CALM3 (calmodulin 3)
- FMR1 (fragile X messenger ribonucleoprotein 1)
- IQCB1 (IQ motif containing B1)
- HTR7 (5-hydroxytryptamine receptor 7)
- MECP2 (methyl-CpG binding protein 2)
- MICU1 (mitochondrial calcium uptake 1)
- APOD (apolipoprotein D)
- ZIC1 (Zic family zinc finger 1)
- PPL (periplakin)
- CALM1 (calmodulin 1)
- CSF2 (colony stimulating factor 2)
- ADRA2C (adrenoceptor alpha 2C)
- ELAVL4 (ELAV like RNA binding protein 4)
- TRH (thyrotropin releasing hormone)
- SLC6A4 (solute carrier family 6 member 4)
- NPAS3 (neuronal PAS domain protein 3)
- VCP (valosin containing protein)
- POR (cytochrome p450 oxidoreductase)
- HMOX1 (heme oxygenase 1)
- DBH (dopamine beta-hydroxylase)
- GRIA1 (glutamate ionotropic receptor AMPA type subunit 1)
- CALM2 (calmodulin 2)
- SCO2 (synthesis of cytochrome C oxidase 2)
- BCL2 (BCL2 apoptosis regulator)
- GRIK4 (glutamate ionotropic receptor kainate type subunit 4)
- SYP (synaptophysin)
- GLDC (glycine decarboxylase)
- PTH (parathyroid hormone)
- ALDH5A1 (aldehyde dehydrogenase 5 family member A1)
- SNAP91 (synaptosome associated protein 91)
- RANGAP1 (Ran GTPase activating protein 1)
- HTC2 (hypertrichosis 2 (generalized, congenital))
